Set: leukemia
Species: Homo sapiens
Database: Harmonizome dataset Phosphosite Textmining Biological Term Annotations
Description: A cancer that affects the blood or bone marrow characterized by an abnormal proliferation of blood cells.. A progressive, malignant disease of the blood-forming organs, characterized by distorted proliferation and development of leukocytes and their precursors in the blood and bone marrow. Leukemias were originally termed acute or chronic based on life expectancy but now are classified according to cellular maturity. Acute leukemias consist of predominately immature cells; chronic leukemias are composed of more mature cells. (From The Merck Manual, 2006)|A malignant (clonal) hematologic disorder, involving hematopoietic stem cells and characterized by the presence of primitive or atypical myeloid or lymphoid cells in the bone marrow and the blood. Leukemias are classified as acute or chronic based on the degree of cellular differentiation and the predominant cell type present. Leukemia is usually associated with anemia, fever, hemorrhagic episodes, and splenomegaly. Common leukemias include acute myeloid leukemia, chronic myelogenous leukemia, acute lymphoblastic or precursor lymphoblastic leukemia, and chronic lymphocytic leukemia. Treatment is vital to patient survival; untreated, the natural course of acute leukemias is normally measured in weeks or months, while that of chronic leukemias is more often measured in months or years. (Experimental Factor Ontology, EFO_0000565)
Set type: biological term
Association: protein-biological term associations by occurrence of biological term in abstracts of publications describing phosphosite on protein
Measurement: association by text-mining

Genes (181):
KAT6A, PTK2, STAT6, EP300, HNRNPD, PIM1, IL6ST, CCND2, DAPK3, GUK1, NR3C1, RPS6KA1, EPHB6, STAP2, MECOM, MTOR, ESR1, FOXL2, NBN, POLR2A, CCR5, RMDN3, LIFR, BACH2, RPLP1,
EGFR, PMAIP1, MYL12B, PTEN, DAXX, CEBPB, BCR, CREB1, PDPK1, OSMR, FES, HMGA1, JUN, FOXO1, CTNNB1, STMN1, IKZF1, MYBL2, LYN, EEF2, BCL2, MED28, XIAP, SET, GSK3B,
PRKCD, PTPN6, MAPK14, ATXN1, LCP2, CREM, DOK1, THOC5, SFN, ATF2, PCBP2, H2AX, PHF8, FLT3, NOTCH1, FBXO5, TAL1, PPP2CA, RPS6, TAL2, MYC, STAT1, RPLP2, VAV1, GATA1,
BID, JAK2, CD300LF, KMT2A, MAP2K1, CD300A, CDKN1B, CSF2RB, EZR, SATB1, MAPK3, NPM1, RUNX1, ETV6, RELA, NFKBIA, SRSF10, STAT5A, H3C1, SRC, PLCG1, MKNK1, PXN, PTK2B, CDK2,
KIT, FOXO3, AKT1, CDK1, IRF8, CRK, CHEK1, CHEK2, PTPN11, RB1, ANXA2, CSF3R, ETS1, CRKL, RUNX2, KLRC1, HOXA9, RXRA, PPP1R12A, TOP2A, IKBKB, INPPL1, H2BC3, PRKCA, ATM,
BTK, NR2C1, MYB, AKT1S1, CDC25C, ZAP70, MRTFA, STAT3, MAPK8, RAD51, SYK, SGK1, MAPK1, EIF4E, FANCG, HSP90AB1, LILRB2, PGM1, TP53BP1, SNAP23, RAF1, BLM, CD28, PDGFRB, EIF4EBP1,
YAP1, MET, CACNA1C, STAT5B, IL2RA, PRKCB, NCOA3, PML, ZBTB16, RARA, ABL1, EIF6, SH3BP2, NR4A1, DOK2, LMNB1, NCOR1, BAD, FLI1, ACIN1, NFKB2, CEBPA, MCL1, PRKCZ, MITF,
RPS6KB1, RPA2, CBL, LYL1, FBXW7, TP53
